L-arginine import across plasma membrane
Candida albicans SC5314, Gene Ontology annotations

The directed movement of L-arginine from outside of a cell, across the plasma membrane and into the cytosol.

Identifier: GO:0097638
Synonyms: L-arginine import into cell
Parent terms: is a amino acid import across plasma membrane; is a L-arginine transmembrane transport
Aspect: biological process
Evidence codes: IEA electronic annotation

Genes annotated directly (2):
- GAP2 (amino acid permease): acts upstream of or within, IEA
- GAP1 (Gap1p): acts upstream of or within, IEA
